ATP6V1G3 (Homo sapiens): relations recorded in MSigDB transcription factor motif sets

ATP6V1G3 has its expression controlled by HAND1.